GO term: succinate-CoA ligase complex
Species: Pseudomonas aeruginosa PAO1
Database: Gene Ontology annotations
Description: A heterodimeric enzyme complex, usually composed of an alpha and beta chain. Functions in the TCA cycle, hydrolyzing succinyl-CoA into succinate and CoA, thereby forming ATP or GTP.
Identifier: GO:0042709
Parent terms: is a tricarboxylic acid cycle heteromeric enzyme complex
Child terms with annotated genes: succinate-CoA ligase complex (ADP-forming) (1)
Aspect: cellular component
Evidence codes: IBA biological aspect of ancestor; IDA direct assay; IEA electronic annotation

Genes annotated directly (2):
- sucD (succinyl-CoA ligase subunit alpha): part of, IDA PMID:10671455; IEA
- sucC (succinyl-CoA ligase subunit beta): part of, IDA PMID:10671455; IBA; IEA
